Organism: Homo sapiens
Source: miEAA, miRTarBase mature

microRNAs (23):
- hsa-miR-149-3p
- hsa-miR-1909-3p
- hsa-miR-214-3p
- hsa-miR-3619-5p
- hsa-miR-4530
- hsa-miR-4649-3p
- hsa-miR-4716-3p
- hsa-miR-4723-5p
- hsa-miR-4728-5p
- hsa-miR-5008-5p
- hsa-miR-5698
- hsa-miR-6089
- hsa-miR-6510-5p
- hsa-miR-6722-3p
- hsa-miR-6785-5p
- hsa-miR-6794-5p
- hsa-miR-6798-5p
- hsa-miR-6825-5p
- hsa-miR-6870-5p
- hsa-miR-6883-5p
- hsa-miR-7111-5p
- hsa-miR-761
- hsa-miR-874-5p

microRNA set: PARS2
